# rheumatoid arthritis

Organism: Rattus norvegicus
Source: Rat Genome Database disease ontology annotations
Evidence codes: IAGP association of genotype and phenotype; IDA direct assay; IEP expression pattern; IMP mutant phenotype; ISO sequence orthology; ISS sequence or structural similarity

An arthritis that is an autoimmune disease which attacks healthy cells and tissue located in joint.

Genes annotated directly (304):
- Hapln1: ISO from CTD PMID:17568789
- Traf6: ISO from CTD PMID:20453842
- Col4a1: ISO from ClinVar PMID:25741868
- Col1a2: ISO from ClinVar PMID:21520333
- Hfe: ISO PMID:30651232
- Mbd2: ISO PMID:20937307
- Cybb: ISO from CTD PMID:24313545
- Slc25a12: ISO from CTD PMID:12833524
- Ager: ISO from CTD PMID:16385501; ISO PMID:20541603
- Blk: ISO from CTD PMID:20453842
- Gc (vitamin D binding protein): ISO from CTD PMID:3874814; ISO PMID:9548303
- Nod2: ISO from ClinVar PMID:11385576
- Il17a: ISO PMID:22660635 | treatment, ISO PMID:20926833
- Il6r: ISO from CTD PMID:16729287
- Gstm1: ISO PMID:16887863 | susceptibility, ISO PMID:15940757; ISO PMID:16870093
- Bcl2a1: ISO from CTD PMID:19192274
- Scn4a: ISO from ClinVar PMID:1310898
- Plb1 (phospholipase B1): ISO from CTD PMID:24520335
- Tyk2: ISO from CTD PMID:23143596
- Gsdme: ISO from CTD PMID:17379860
- Hspa9: ISO PMID:23739258
- Abcc3: ISO from CTD PMID:23897011
- Ccl22: ISO PMID:19942450
- Tsc2: ISO from ClinVar PMID:25741868
- Mir23b: ISO PMID:22660635
- Il6: ISO from CTD PMID:19192274
- Il20: ISO PMID:16947773
- Pxk: ISO from CTD PMID:20453842
- Tfpi2: ISO from CTD PMID:15292528
- Jak2: ISO PMID:21510883
- Bdkrb2: ISO from CTD PMID:12833524
- Irf5 (interferon regulatory factor 5): ISO from CTD PMID:20453842; ISO PMID:29352853; ISO PMID:29379122
- Ccl21: ISO from CTD PMID:18794853
- Ccr5: resistance, ISO PMID:16541097
- Irf8: ISO from CTD PMID:23143596
- Cav2: ISO from CTD PMID:17379860
- Aff3: ISO from CTD PMID:20453842
- Tnfrsf11b: ISO from CTD PMID:23333834
- RT1-Ba: ISO PMID:11454644; ISO PMID:11482129
- Mmp1: ISO PMID:9972954
- Acan: ISO from CTD PMID:15292528 | disease progression, ISO PMID:16507130
- Sms: ISO from CTD PMID:19192274
- Kat2b: ISO PMID:36104638
- Pole: ISO from ClinVar PMID:25741868
- St6galnac5: ISO from CTD PMID:17379860
- F2: ISO from CTD PMID:26001728
- Irak1: ISO from CTD PMID:23143596
- Il10 (interleukin 10): ISO from CTD PMID:22450443 | susceptibility, ISO from OMIM
- Man2b1: ISO from ClinVar PMID:28492532
- Nr4a3: ISO from CTD PMID:19192274
- Cd40: ISO from CTD PMID:18794853; ISO PMID:20498205
- Ly96: ISO from CTD PMID:17379860
- Gin1: ISO from CTD PMID:23143596
- Il23r: susceptibility, ISO PMID:18647855
- Ankrd55: ISO from CTD PMID:23143596
- Tlr1: ISO from ClinVar PMID:32594150
- Ctsd: ISO from CTD PMID:12833524
- Esco2: ISO PMID:36104638
- Mir146a: ISO PMID:22660635; ISO PMID:31472145
- Rcan1: ISO from CTD PMID:23143596
- Cebpb: ISO PMID:19248099
- Nlrp3: ISO from ClinVar PMID:11687797
- Cd244: ISO from ClinVar; ISO from CTD PMID:18794858 | susceptibility, ISO from OMIM
- Tyms (thymidylate synthetase): treatment, ISO PMID:22763757
- Vim: ISO PMID:21792832
- Dnmt1: severity, ISO PMID:20937307
- C3: ISO PMID:7561187
- Grk6: ISO from CTD PMID:10094932; ISO PMID:10094932; ISO PMID:18662895
- Ifng: ISO from CTD PMID:22450443; ISO PMID:22660635 | treatment, ISO PMID:1417133
- Ncf4: ISO PMID:17897462
- RT1-Hb-ps1: ISO from CTD PMID:17956852
- Mmp10: ISO from CTD PMID:19192274
- Igf2: ISO PMID:11247331; ISO PMID:19556211
- A2m: ISO from GAD PMID:15118671
- Fcgr2a: ISO PMID:12508778; ISO from CTD PMID:20453842; ISO PMID:8254199
- Gjb2: ISO from ClinVar PMID:10376574
- Col5a2: ISO from ClinVar PMID:28492532
- Hgf: disease progression, ISO PMID:24387171
- Faslg (Fas ligand): ISO from CTD PMID:20008919
- Il3: ISO PMID:20018070
- Abcb1a: ISO from CTD PMID:20080907
- Kif5a: ISO PMID:21784728; ISO from CTD PMID:23143596 | susceptibility, ISO PMID:23378462
- Btnl2: susceptibility, ISO PMID:23364395
- Muc1 (mucin 1, cell surface associated): ISO PMID:26327779
- Tnfrsf1a: treatment, ISO PMID:25311255
- Coxfa4l2 (cytochrome c oxidase hypoxia associated subunit FA4L2): ISO from CTD PMID:19192274
- Pgf: ISO PMID:19180491
- Ciita: ISO from CTD; ISO from OMIM; ISO PMID:19221398; 1 more | susceptibility, ISO PMID:15821736
- Rasgrp1: ISO from CTD PMID:23143596
- Il13: ISO PMID:12051401
- Chrng: ISO from ClinVar PMID:23261301
- Pik3r1: ISO PMID:31472145
- Ca2: ISO PMID:12806141
- Hsp90aa1: ISO PMID:21417552 | treatment, IEP PMID:27277474
- Brip1: ISO from ClinVar PMID:16280053
- Ctsc: ISO from ClinVar PMID:28492532
- Mdk: ISO PMID:15146411
- Pon1: ISO from CTD PMID:16055108
- Pld4: ISO from CTD PMID:22446963
- Mill1: ISO PMID:26327779
- Il4r: severity, ISO PMID:24782180
- Msh3: ISO from ClinVar PMID:25741868
- Prdm1: ISO from CTD PMID:19898481
- Alox5: ISO from CTD PMID:12833524
- Scn9a: ISO from ClinVar PMID:28492532
- Ccr1: ISO PMID:12860725
- Ccr4: ISO PMID:19942450; ISO PMID:25430645
- Sts (steroid sulfatase): ISO from CTD PMID:19192274
- Rgmb: ISO from CTD PMID:17568789
- Mpo: ISO from ClinVar PMID:15108282; ISO from CTD PMID:22450443
- Csf2: ISO from CTD PMID:22446963
- Trem1: treatment, IEP PMID:27049384
- Cald1: ISO from CTD PMID:15292528
- Gprc5a: ISO from CTD PMID:17379860
- Baiap2l1: ISO from CTD PMID:17568789
- Mbd4 (methyl-CpG binding domain 4 DNA glycosylase): susceptibility, ISO PMID:20676650
- Rbpj: ISO from CTD PMID:20453842
- Foxp3: ISO from CTD PMID:20476861
- Casp7: ISO PMID:18785314
- Kmt2c: treatment, IMP PMID:33914205
- Itga6 (integrin subunit alpha 6): ISO from CTD PMID:17379860
- Runx2: ISO from CTD PMID:20008919
- Ccn6 (cellular communication network factor 6): ISO from ClinVar PMID:10471507
- Tagap: ISO from CTD PMID:20453842
- Kit (KIT proto-oncogene receptor tyrosine kinase): ISO from ClinVar PMID:25741868
- Grk2: ISO from CTD PMID:10094932; ISO PMID:10094932; ISO PMID:18662895
- Ddit4: ISO from CTD PMID:17379860
- Bmp4: ISO from CTD PMID:20008919
- Oprm1: susceptibility, ISO PMID:31309790
- Ncf1: ISO from CTD PMID:12833524 | induces, IAGP PMID:21275845
- Pou3f1: ISO from CTD PMID:23143596
- Apoa4: ISO PMID:20367977
- Cd28: ISO PMID:19075187; ISO from CTD PMID:19898481
- Tnf: ISO from CTD PMID:12566094; ISO PMID:22660635; ISS from MouseDO | treatment, ISO PMID:12563673; ISO PMID:25311255
- Atic: ISO from CTD PMID:19193698
- Hoxd10: ISO from CTD PMID:17568789
- Rap2a: ISO from CTD PMID:12833524
- Bglap: ISO PMID:22447331; ISO PMID:3488088
- Hsd11b1: ISO from CTD PMID:19192274
- Stk11: ISO from ClinVar PMID:25741868
- Dnase1l3: ISO from CTD PMID:23143596
- Itpa: treatment, ISO PMID:29441893
- Il1rn (interleukin 1 receptor antagonist): ISO PMID:10637275; ISO from CTD PMID:19192274; ISO PMID:19447938
- Vegfa: ISO from CTD PMID:16368150 | disease progression, ISO PMID:24387171
- Epas1: ISO PMID:12823854
- Hnrnpa2b1: severity, IDA PMID:18025202
- Slc11a1: ISO PMID:10719815; ISO from CTD PMID:16597321 | severity, ISO PMID:12135431
- Adamts4: ISO PMID:11801682
- Ikzf3 (IKAROS family zinc finger 3): ISO from CTD PMID:23143596
- Gata3 (GATA binding protein 3): ISO from CTD PMID:23143596
- Tab2: ISO PMID:22660635
- Ptpn22: ISO PMID:15208781; ISO from CTD PMID:19898480; ISO PMID:21279993
- Fas: ISO PMID:12148596; ISO PMID:20875116 | susceptibility, ISO PMID:23053964
- Ccl2: ISO PMID:20056091
- Lrrk2: ISO PMID:17082220
- Cxcl6: ISO from CTD PMID:15292528
- Mmp3: ISO PMID:11796404; ISO PMID:7639798 | disease progression, ISO PMID:22314025
- Il5: ISO PMID:22293286
- Tnfaip2: ISO from CTD PMID:19192274
- Plaur: ISO PMID:22011479
- Cxcl10: ISO from CTD PMID:21811993
- Mmp9: ISO PMID:16406300
- Adrb3: ISO PMID:12739037
- Abcc2: ISO from CTD PMID:23897011
- Hif1a: ISO PMID:12823854
- Ca1: ISO PMID:12806141
- Tlr2: ISO from CTD PMID:19192274
- Hdac1: ISO from CTD PMID:32289289
- Ptpn2: ISO from CTD PMID:22446963
- Ccr3: ISO PMID:19017998
- Il18: ISO from CTD PMID:16368150
- Mmel1: ISO from CTD PMID:23143596
- Il1a: ISO PMID:11192540 | severity, ISO PMID:8162643
- Npsr1: ISO PMID:20179762
- Cxcr3 (C-X-C motif chemokine receptor 3): ISO PMID:19017998; ISO from CTD PMID:21811993
- Cx3cl1: ISO PMID:11465708
- Adora2a: ISO from CTD PMID:19192274
- Stat1: ISO from CTD PMID:12833524
- Hspb1: ISO PMID:21417552
- Cast: ISO PMID:7706496
- Nr3c1: IEP PMID:18448865
- Gart: ISO from CTD PMID:23897011
- Nfkbil1: ISO from CTD; ISO PMID:12509789; ISO from ClinVar PMID:25741868 | susceptibility, ISO from OMIM
- Cxcr4: ISO from CTD PMID:19192274
- Tyrobp: treatment, IEP PMID:27049384
- Pla2g7: ISO PMID:17326817
- Ccn1: ISO from CTD PMID:19192274; ISO PMID:34031328
- Mmp2: ISO from CTD PMID:16872482
- Whrn: ISO from ClinVar PMID:21569298
- Vdr: ISO PMID:21820934
- Padi4: ISO from ClinVar; ISO from CTD PMID:23143596
- Fkbp5: ISO from CTD PMID:12833524
- Abcc4: ISO from CTD PMID:23897011
- Bgn: ISO from CTD PMID:15292528
- Cdk6: ISO from CTD PMID:18794853
- Stat3: ISO PMID:22591296
- Gdf5: ISO from CTD PMID:18830904
- Cd2: ISO from CTD PMID:23143596
- Cxcl2: ISO from CTD PMID:15292528
- Eln: ISO PMID:12643515
- Prx (periaxin): ISO from ClinVar PMID:28492532
- Tab3: ISO PMID:22660635
- Arid5b (AT-rich interaction domain 5B): ISO from CTD PMID:22446963
- Nfkbie: ISO from CTD PMID:22446963
- Marcks: ISO from CTD PMID:19192274
- Mthfr: ISO from CTD PMID:22104130; ISO PMID:23685257
- Il23a: ISO from CTD PMID:19192274
- Ang: ISO PMID:12653852
- Chi3l1: severity, ISO PMID:10461474
- Tmpo: ISO from CTD PMID:12833524
- B3gnt2: ISO from CTD PMID:22446963
- Sod2: ISO from CTD PMID:12833524
- Azgp1: IEP PMID:18372237
- RT1-Bb (RT1 class II, locus Bb): ISO PMID:11454644
- Abcc5 (ATP binding cassette subfamily C member 5): ISO from CTD PMID:23897011
- Chrna7: IEP PMID:31279484
- Adamts5: ISO PMID:11801682
- Col2a1: ISO from CTD PMID:27028940
- Ptk2 (protein tyrosine kinase 2): ISO from CTD PMID:12833524
- Cd3e: ISO from CTD PMID:12833524
- Mgarp: ISO from CTD PMID:17568789
- Esr2: severity, ISO PMID:21523342
- Abcg2: ISO from CTD PMID:23897011
- Rab8a: ISO from CTD PMID:12833524
- Clec16a: ISO PMID:19221398
- Hoxd13: ISO from CTD PMID:17568789
- Dnmt3b: disease progression, ISO PMID:19777235
- mt-Co1: ISO from ClinVar PMID:15647368
- Mmp12: ISO from CTD PMID:19192274
- Cd5: ISO from CTD PMID:23143596
- Ahr: ISO from CTD PMID:18617548
- Anxa3: ISO from CTD PMID:22446963
- Ctla4: ISO from CTD PMID:20453842
- Prkcq: ISO from CTD PMID:18794853
- Il2: ISO PMID:6421522
- Fpgs: ISO from CTD PMID:23897011
- Cd80 (Cd80 molecule): ISO PMID:22917707
- Acp5: ISO from ClinVar PMID:28492532
- Runx1: ISO PMID:20018071; ISO from CTD PMID:23143596
- Hcls1: ISO from CTD PMID:12833524
- Cp (ceruloplasmin): ISO from CTD PMID:26001728
- Tnfaip3: ISO from CTD PMID:18794853
- Scn11a: ISO from ClinVar PMID:28492532
- Mif: ISO from CTD PMID:16872482
- Tnfsf14: ISO from CTD PMID:20008919
- Ackr3: ISO from CTD PMID:19192274
- Ptgs2: ISO from CTD PMID:11978490; ISO PMID:21905970
- Hspd1: ISO PMID:21417552
- Hspa5: ISO PMID:11315915
- Notch4: ISO PMID:20132067
- Pdgfb: ISO PMID:1708827
- Lhx2: ISO from CTD PMID:17568789
- Txnip: ISO from CTD PMID:19192274
- Tap2 (transporter 2, ATP binding cassette subfamily B member): ISO PMID:9645419
- Tle3: ISO from CTD PMID:23143596
- Adipoq: ISO from CTD PMID:12833524; ISO PMID:21789720
- Spred2: ISO from CTD PMID:20453842
- Lcn2 (lipocalin 2): ISO from CTD PMID:7554268
- Fcgr3a: ISO PMID:15334114; ISO PMID:25154742 | susceptibility, ISO PMID:19019892
- Il2ra (interleukin 2 receptor subunit alpha): ISO from CTD PMID:20453842
- Tnfrsf14: ISO from CTD PMID:20453842
- RT1-Db1: ISO PMID:11454644; ISO PMID:18512783; ISO PMID:19117368; 1 more | susceptibility, ISO PMID:21246357
- Clec12a: ISO from CTD PMID:17568789
- Rel: ISO from CTD PMID:19503088
- Ccn2: ISO from CTD PMID:19192274
- Itgam: ISO from ClinVar PMID:16199547
- Gstt1: ISO PMID:20597111 | severity, ISO PMID:19473562 | susceptibility, ISO PMID:20401725
- Hoxd11: ISO from CTD PMID:17568789
- Slc22a4: ISO from CTD; ISO from ClinVar PMID:25741868 | susceptibility, ISO from OMIM
- Plek: ISO from CTD PMID:12833524
- Fcgr1a: ISO PMID:16670289
- Dhfr: ISO from CTD PMID:23897011
- Ggh (gamma-glutamyl hydrolase): ISO from CTD PMID:23897011
- Txndc5: ISO from CTD PMID:23326410
- Crp: IDA PMID:22173958; ISO from CTD PMID:1568518; ISO PMID:22173958
- Mmp8: ISO PMID:15194590
- Stat4 (signal transducer and activator of transcription 4): ISO from CTD PMID:20453842
- Il2rb (interleukin 2 receptor subunit beta): ISO from CTD PMID:20453842
- Ptprc (protein tyrosine phosphatase, receptor type, C): ISO from CTD PMID:20453842
- Ddx6: ISO from CTD PMID:23143596
- Traf1: ISO from CTD PMID:18794853
- Il6st: ISO from CTD PMID:20453842; ISS from MouseDO
- Foxo3: ISO PMID:19435720
- Il21r: ISO PMID:19342640
- Hspa4: ISO PMID:22047640
- Igfbp3: ISO from CTD PMID:17379860
- Edn1: treatment, ISO PMID:22249931
- Eno1: ISO from CTD PMID:19898480
- Bmp6: ISO from CTD PMID:20008919
- Mab21l2 (mab-21 like 2): ISO from CTD PMID:17568789
- Ptgs1: ISO from CTD PMID:15167967
- mt-Nd1: ISO PMID:15987486
- Cd83: ISO from CTD PMID:22446963
- Il1b: ISO from CTD PMID:12566094; ISO PMID:22414257; ISO PMID:22660635
- Ccr6: ISO from CTD PMID:20453841
- B3gnt9 (UDP-GlcNAc:betaGal beta-1,3-N-acetylglucosaminyltransferase 9): ISO from CTD PMID:17379860
- Cat: ISO from CTD PMID:22450443
- Spp1: ISO PMID:15761492
- Thbd: ISO PMID:15700117
- Ryr1: ISO from ClinVar PMID:25741868
- Sema3c: ISO PMID:15077297
- C4b (complement C4B): ISO PMID:22076784
- Tlk2: ISO from ClinVar PMID:28492532
- Ncf2: ISO from CTD PMID:12833524; ISO PMID:17897462

Genes annotated directly: ISO from ClinVar (5):
Ash1l, Chmp2b, Hnrnpu, Padi2, Supt20h

Genes annotated directly: ISS from MouseDO (4):
Dnase2, Mmp14, Zap70, Zfp36

Shown not to apply (8):
- Ccr5 : no association, ISO PMID:17565662
- Ciita : no association, ISO PMID:16426246
- Grk5 (G protein-coupled receptor kinase 5): no association, ISO PMID:10094932; ISO PMID:18662895
- Mbd4 : no association, ISO PMID:22505706
- Ptpn22 : no association, ISO PMID:21467606
- Runx1 : no association, ISO PMID:16821265; ISO PMID:18087673; ISO PMID:18328148
- Tnf : no association, ISO PMID:25311255
- Vdr : no association, ISO PMID:21820934

Further genes annotated to more specific terms (169):
Acp3, Acrbp, Adcy7, Aire, Akap19, Alox12, Ankrd9, Aopep, Apoe, Aqp9, Areg, Asap1, Avl9, B4galt5, Bdnf, Bend2, Bltp3b, Bst2, Btg1, Btg3, C8b, C9orf72, Camsap1, Ccr7, Cd14,
Cd40lg, Cd8b, Clu, Cmtm2b, Crem, Cttn, Cxcl1, Cxcl3, Cxcr2, Cyp19a1, Cyp1a1, Dapk1, Ddit3, Ddx3x, Dgkq, Dusp1, Dusp2, Dusp4, Dysf, E2f1, Egf, Egr1, Elf2, Etnk1, Etv6,
Fam20a, Faxdc2, Fbn1, Fchsd2, Fos, Fosb, Fosl2, Foxp1, Gadd45a, Gdnf, Gmpr, Gng11, Gp1bb, Gtf2i, H2bc8, Hbegf, Herpud2, Hist1h2af, Hmox1, Hnrnph1, Hspa6l-ps1, Icam1, Id3, Ido1, Igf1r,
Il12a, Il4, Irak1bp1, Itga2b, Itgb5, Itsn2, Jmjd1c, Jun, Kat6b, Kcnj15, Kdm4c, Kif11, Klf4, Kras, Lacc1, Lilra5, Lpp, Lta, Mad1l1, Maff, Maml2, Map2, Map3k14, Mapk1, Mbl2,
Mex3c, Ms4a4a, Msn, Mtss1, Muc16, Muc19, Muc5ac, Myzap, Ndel1, Nefl, Nfkbia, Nr4a2, Nrg1, Olr1, Osm, Pacsin2, Pcyt1b, Per1, Pgm5, Phip, Pik3ca, Plk2, Plod2, Pros1, Pttg1,
R3hdm2, Rasgef1b, Rbm47, Reg1a, Rere, Rhobtb1, Rnf103, Rorc, Satb1, Selp, Sh2d2a, Sh3bgrl2, Sik1, Sipa1l1, Slc22a16, Slc26a2, Slc2a3, Smad3, St14, Stab1, Stim1, Tcf7l2, Tfdp1, Tfpi, Tgfb1,
Thbs1, Tnfaip6, Tnfaip8, Tnfrsf13b, Tnfrsf22, Tnfsf13b, Tnik, Tnip1, Traf3ip2, Treml1, Ttll5, Tubb2a, Ube2e1, Ube3c, Vip, Wasf3, Wwox, Zfand3, Zfc3h1

Identifier: DOID:7148
Synonyms: atrophic arthritis; RA; rheumatic arthritis or polyarthritis
Parent terms: is a rheumatic disease; is a primary immunodeficiency disease; is a arthritis
Child terms with annotated genes: Sjogren's syndrome (72); adult-onset Still's disease (2); systemic juvenile rheumatoid arthritis (157); Sjögren-Mikulicz Syndrome (1)
